Organism: Mus musculus
Source: Mouse Genome Informatics, Mammalian Phenotype annotations of single-gene genotypes

Genes whose perturbation gives this phenotype (24):
- Nr0b2 (nuclear receptor subfamily 0, group B, member 2): Nr0b2<tm1.1Mjev>/Nr0b2<tm1.1Mjev> PMID:18820241
- Prkar2b (protein kinase, cAMP dependent regulatory, type II beta): Prkar2b<tm1Gsm>/Prkar2b<tm1Gsm> PMID:11679434; Prkar2b<tm3Gsm>/Prkar2b<tm3Gsm> PMID:23569242
- Gpr82 (G protein-coupled receptor 82): Gpr82<tm1Shbg>/Gpr82<tm1Shbg> PMID:22216272; Gpr82<tm1Shbg>/Y PMID:22216272
- Ghr (growth hormone receptor): Ghr<tm1Jjk>/Ghr<tm1Jjk> PMID:16174655
- Mgat4b (mannoside acetylglucosaminyltransferase 4, isoenzyme B): Mgat4b<tm1.1Jxm>/Mgat4b<tm1.1Jxm> PMID:20015870
- Lcat (lecithin cholesterol acyltransferase): Lcat<tm1Nsa>/Lcat<tm1Nsa> PMID:11278414
- Apob (apolipoprotein B): Apob<tm5Sgy>/Apob<tm5Sgy> PMID:9852051; Apob<tm1.1Zc>/Apob<tm1.1Zc> PMID:10893242; Apob<tm1.1Zc>/Apob<+> PMID:10893242; 3 more
- Apoe (apolipoprotein E): Apoe<tm2(APOE*3)Mae>/Apoe<tm2(APOE*3)Mae> PMID:10359567
- Adipor2 (adiponectin receptor 2): Adipor2<tm2Dgen>/Adipor2<tm2Dgen> PMID:17068142
- Lpin1 (lipin 1): Lpin1<fld>/Lpin1<fld> PMID:10884287
- Apoc3 (apolipoprotein C-III): Apoc3<tm1Unc>/Apoc3<tm1Unc> PMID:8089130; Apoc3<tm1Unc>/Apoc3<+> PMID:8089130
- Tlr2 (toll-like receptor 2): Tlr2<tm1Aki>/Tlr2<tm1Aki> PMID:19841034
- Malrd1 (MAM and LDL receptor class A domain containing 1): Malrd1<C57BL/6ByJ>/Malrd1<C57BL/6ByJ> PMID:10744778
- Mir122 (microRNA 122): Mir122<tm1.1Apts>/Mir122<tm1.1Apts> PMID:22820290
- Angptl3 (angiopoietin-like 3): Angptl3<hypl>/Angptl3<hypl> PMID:11788823; Angptl3<tm1Kfuj>/Angptl3<tm1Kfuj> PMID:16508209
- Ces1d (carboxylesterase 1D): Ces1d<tm1Reli>/Ces1d<tm1Reli> PMID:20197051
- Mttp (microsomal triglyceride transfer protein): Mttp<tm1Sgy>/Mttp<+> PMID:9671739
- Samd1 (sterile alpha motif domain containing 1): Samd1<tm1Pfi>/Samd1<+> PMID:36810619
- Angptl4 (angiopoietin-like 4): Angptl4<Gt(OST352973)Lex>/Angptl4<Gt(OST352973)Lex> PMID:17609370; Angptl4<tm1Lex>/Angptl4<tm1Lex> PMID:17609370
- Mogat2 (monoacylglycerol O-acyltransferase 2): Mogat2<tm1Far>/Mogat2<tm1Far> PMID:19287392
- Sec14l2 (SEC14-like lipid binding 2): Sec14l2<tm1Arai>/Sec14l2<tm1Arai> PMID:17077281
- Apoa1 (apolipoprotein A-I): Apoa1<tm1Bres>/Apoa1<tm1Bres> PMID:9186920
- Pon2 (paraoxonase 2): Pon2<Gt(XE661)Byg>/Pon2<Gt(XE661)Byg> PMID:16891303
- Soat2 (sterol O-acyltransferase 2): Soat2<tm1Far>/Soat2<tm1Far> PMID:11100118

Phenotype: decreased circulating VLDL cholesterol level
reduced amount in the blood of the lipoprotein:cholesterol complex that transports triglycerides from the intestine and liver to muscle and adipose tissue
Identifier: MP:0005146
Synonyms: reduced circulating VLDL cholesterol level
Parent terms: is a abnormal circulating VLDL cholesterol level; is a decreased circulating cholesterol level
